Gene list: Vitamin A embryopathy
Species: Homo sapiens
Database: Enrichr library Rare Diseases AutoRIF ARCHS4 Predictions
Set type: genes associated with a disease
Resource: https://amp.pharm.mssm.edu/geneshot/

Genes (200):
MTND4P20, HAO2, SERPINF2, FTCD, FCGRT, APCS, CPB2, C3P1, SERPINC1, C9, RP5-966M1.6, AGT, CYP4A22, PGLYRP2, CFB, HPN, PLXNB2, G6PC1, F9, MAT1A, GNMT, SAA4, F12, CCL15-CCL14, HP,
PC, FMO3, APOC1, CYP2A6, LAMP1, MGAT1, SERPINA1, SLCO1B1, CFHR4, ADH6, HSD17B6, SLC38A3, PLG, C6, APOC2, ADH1A, TAT, MAOB, SEC16B, F13B, GAA, SERPING1, ACOT12, ALDH4A1, PROC,
CYP27A1, CYP2C8, DPYS, PCK1, GRINA, CYP2C9, POR, PCK2, TDO2, FGL1, ANG, OAF, GJB1, PLGLB2, ARG1, GLYAT, F2, INHBC, CES1, SLC27A2, LPA, FCN2, CYP2E1, NAT2, LRG1,
SPSB1, FGB, NECTIN2, UGT1A3, HGD, CFHR2, SLC22A7, ITIH3, AFM, CFH, TMEM176A, TMEM63B, MST1, C1RL, CYP2D6, SLC2A2, IL13RA1, HAO1, AADAC, RRBP1, ACOX2, RP4-608O15.3, CYP4F2, MBL2, ASL,
HPR, CERS2, SLC25A47, FGG, CYP2C18, FMO5, OTC, C4B, AKR1C4, SLC10A1, AGXT2, APOH, ADH1C, TMBIM1, F7, CFI, APOC3, SLC28A1, ASGR2, C2, MTARC2, ANGPTL3, F11, ACSM2B, H6PD,
ITIH1, ALB, ITIH4, EPHX1, C4A, SELENOP, C1S, GYS2, SDS, SLC22A1, BHMT2, PRODH2, HRG, HPX, PAH, VTN, CYP8B1, ADH4, TMPRSS6, CFHR3, UGT2B7, CFHR5, OGFR, ACSM5, C8A,
UGT2B4, GRN, C8B, ABCB4, STEAP3, AOX1, GLYCTK, FURIN, ABCB11, HGFAC, UGT2B10, AMDHD1, PXDC1, BHMT, C3, ORM1, C4BPA, NUCB1, BAAT, APOA5, ORM2, ADH1B, BCL3, UGT1A4, ABCG8,
FGA, SERPIND1, AGXT, UROC1, CFHR1, NR1I2, ARHGEF11, PON1, AMBP, C1R, TF, C5, OSGIN1, ARHGEF10L, SERPINA4, APOF, APOC4-APOC2, NR1H4, CYP4A11, HPD, TMEM127, GBP7, EHHADH, KNG1, ALDH2
